# holoprosencephaly

Organism: Saccharomyces cerevisiae S288C
Source: Alliance of Genome Resources disease annotations
Evidence codes: IEA electronic annotation

A congenital nervous system abnormality characterized by failed or incomplete separation of the forebrain early in gestation; it is accompanied by a spectrum of characteristic craniofacial anomalies.

Associated genes (3):
- PLC1 (phosphatidylinositol phospholipase C): implicated via orthology, IEA based on PLCH1 (Hsa)
- MCD4 (mannose-ethanolamine phosphotransferase MCD4): implicated via orthology, IEA based on Pign (Mmu)
- BST1 (Bst1p): implicated via orthology, IEA based on Pgap1 (Mmu)

Further genes annotated to more specific terms (3):
- IRR1 (cohesin subunit IRR1)
- CDC39 (CCR4-NOT core subunit CDC39)
- TRS130 (transport protein particle complex II subunit TRS130)

Identifier: DOID:4621
Synonyms: alobar holoprosencephalies; alobar holoprosencephaly; arhinencephalies; Arhinencephaly; DeMyer sequence; Holoprosencephalies
Parent terms: is a chromosomal disease; is a syndrome; is a congenital nervous system abnormality; is a Agenesis of Corpus Callosum; is a Multiple Abnormalities; is a Craniofacial Abnormalities
Child terms with annotated genes: agnathia-otocephaly complex (1); Holoprosencephaly 13, X-linked (1); holoprosencephaly 12 (1)
